GO term: serine C-palmitoyltransferase activity
Species: Sus scrofa
Database: Gene Ontology annotations
Description: Catalysis of the reaction: L-serine + H+ + palmitoyl-CoA = 3-dehydrosphinganine + CO2 + CoA.
Identifier: GO:0004758
Parent terms: is a C-palmitoyltransferase activity
Aspect: molecular function
Evidence codes: IBA biological aspect of ancestor; IEA electronic annotation

Genes annotated directly (5):
- SPTLC1 (serine palmitoyltransferase long chain base subunit 1): enables, IEA; IBA
- SPTLC2 (serine palmitoyltransferase long chain base subunit 2): contributes to, IEA | enables, IEA; IBA
- SPTLC3 (serine palmitoyltransferase long chain base subunit 3): enables, IEA; IBA
- SPTSSA (serine palmitoyltransferase small subunit A): contributes to, IBA | enables, IEA
- SPTSSB (serine palmitoyltransferase small subunit B): contributes to, IBA; IEA
